# positive regulation of macrophage activation

Organism: Bos taurus
Source: Gene Ontology annotations
Aspect: biological process
Evidence codes: IBA biological aspect of ancestor; IEA electronic annotation; ISS sequence or structural similarity

Any process that stimulates, induces or increases the rate of macrophage activation.

Genes annotated directly (3):
- LBP (lipopolysaccharide binding protein): involved in, IBA; IEA
- LOC514978 (lipopolysaccharide-binding protein): involved in, IBA
- WNT5A (Wnt family member 5A): involved in, ISS; IEA

Genes annotated directly: involved in, IEA (7):
IL13, CEBPA, TLR6, THBS1, TNIP2, IL33R, CD200

Further genes annotated to more specific terms (1):
- TREM2 (triggering receptor expressed on myeloid cells 2)

Identifier: GO:0043032
Synonyms: positive regulation of macrophage polarization; up regulation of macrophage activation; up-regulation of macrophage activation; upregulation of macrophage activation
Parent terms: is a positive regulation of leukocyte activation; is a regulation of macrophage activation
Regulates: positively regulates macrophage activation
Child terms with annotated genes: positive regulation of microglial cell activation (1)
